Organism: Homo sapiens
Source: Enrichr library Virus-Host PPI P-HIPSTer 2020
Set type: human proteins that interact, or are predicted to interact, with a virus or viral protein
Resource: http://phipster.org/

Genes (31):
BAG3 CD4 CD8A DAAM1 DIAPH1 DIAPH2 DIDO1 EGFR ENAH EP300 EVL EZR FASLG FBXO11 FMNL1 FN1 GRB2 HSPA5 LILRB2 MEX3C PDE4D PFAS SQSTM1 SRC SRPK2
STAT1 STAT3 UBC UBD VARS1 WASF1

Set: Vaccinia virus Ankara vaccinia virus growth factor (VGF)
